Relations of Homo sapiens SNORD49A in curated interaction databases, through Pathway Commons

SNORD49A interacts with RNA28S5 (IntAct) [PMID 27184079].